# multiple synostoses syndrome

Organism: Rattus norvegicus
Source: Alliance of Genome Resources disease annotations
Evidence codes: IEA electronic annotation

A dysostosis that is characterized by characterized by multiple joint fusions, usually commencing in the hands, conductive deafness, and characteristic facial features, including a broad, tubular-shaped nose and a thin upper vermilion.

Associated genes (2):
- Fgf9 (fibroblast growth factor 9): implicated via orthology, IEA based on Fgf9 (Mmu)
- Gdf5 (growth differentiation factor 5): implicated via orthology, IEA based on Gdf5 (Mmu)

Further genes annotated to more specific terms (2):
Gdf6, Nog

Identifier: DOID:0050794
Parent terms: is a autosomal dominant disease; is a synostosis; is a syndrome
Child terms with annotated genes: multiple synostoses syndrome 1 (2); multiple synostoses syndrome 2 (1); multiple synostoses syndrome 3 (1); multiple synostoses syndrome 4 (1)
